Slx1-Slx4 complex
Danio rerio, Gene Ontology annotations

A heterodimeric protein complex that possesses an endonuclease activity that specifically cleaves certain types of branched DNA structures; because such structures often form during the replication ribosomal DNA (rDNA) repeats, the complex plays a role in the maintenance of rDNA. The subunits are known as Slx1 and Slx 4 in budding and fission yeasts, and are conserved in eukaryotes.

Identifier: GO:0033557
Parent terms: is a nuclear protein-containing complex; part of nuclear chromosome
Aspect: cellular component
Evidence codes: IBA biological aspect of ancestor; IEA electronic annotation

Genes annotated directly (2):
- slx1b (structure-specific endonuclease subunit SLX1B): part of, IEA; IBA
- slx4 (SLX4 structure-specific endonuclease subunit homolog (S. cerevisiae)): part of, IEA; IBA
